GO term: ATP-gated ion channel activity
Species: Canis lupus familiaris
Database: Gene Ontology annotations
Description: Enables the transmembrane transfer of an ion by a channel that opens when ATP has been bound by the channel complex or one of its constituent parts.
Identifier: GO:0035381
Parent terms: is a ligand-gated channel activity
Child terms with annotated genes: extracellularly ATP-gated monoatomic cation channel activity (7); mitochondrial ATP-gated potassium channel activity (1); intracellularly ATP-gated ion channel activity (1)
Aspect: molecular function
Evidence codes: IEA electronic annotation

Genes annotated directly (1):
- P2RX5 (purinergic receptor P2X 5): enables, IEA

Further genes annotated to more specific terms (8):
- P2RX1 (purinergic receptor P2X 1)
- P2RX7 (purinergic receptor P2X 7)
- CFTR (CF transmembrane conductance regulator)
- P2RX3 (purinergic receptor P2X 3)
- CCDC51 (coiled-coil domain containing 51)
- P2RX4 (purinergic receptor P2X 4)
- P2RX6 (purinergic receptor P2X 6)
- P2RX2 (purinergic receptor P2X 2)
